Organism: Canis lupus familiaris
Source: Gene Ontology annotations
Aspect: biological process
Evidence codes: IEA electronic annotation

Genes annotated directly (3):
- RAG2 (recombination activating 2): involved in, IEA
- RAG1 (recombination activating 1): involved in, IEA
- ATM (ATM serine/threonine kinase): involved in, IEA

GO term: pre-B cell allelic exclusion
Expression of a single heavy chain allele during pre-B cell differentiation.
Identifier: GO:0002331
Synonyms: pre-B lymphocyte allelic exclusion
Parent terms: is a regulation of gene expression; part of pre-B cell differentiation
